Invasive Carcinoma
Homo sapiens, Enrichr library DisGeNET

Set type: genes associated with a disease
Resource: https://www.disgenet.org

Genes (153):
ADM, AGT, AGTR1, AOC3, APC, AURKA, BCAR1, BCL2, BECN1, BMI1, BNIP3, BRAF, BRCA1, BRCA2, CBX3, CBX5, CCN6, CCND1, CCND2, CD33, CD34, CD44, CD82, CDH1, CDH13,
CDK5R1, CDKN1B, CDKN2A, CFL1, CHEK1, COL11A1, COPS5, CSF1, CTNNB1, CTTN, CXCR4, DDX3Y, DUSP6, DYNLL1, EGF, EGFR, EPHB4, ERBB2, ERG, ESR1, ESR2, EZH2, FGF7, FGF8, FGFBP1,
FGFR1, FHIT, FYN, GNAS, GRB7, GSN, H2AX, HGF, HPSE, IGF1R, IL10, IL4, IL5, IL6, IP6K1, IP6K2, IST1, KL, KLF10, KLK10, KRAS, KRT14, LEPQTL1, LGR5, LINC01191,
LMNA, LMO2, LPL, MAD2L1, MAST2, MDM2, MET, MIB1, MIR126, MIR155, MIR21, MIR375, MKI67, MMP11, MMP14, MMP2, MMP3, MMP7, MMP8, MMP9, MUC2, MXI1, MYC, NCSTN, NEDD9,
NEU1, NEURL1, NFKB1, NMT1, NOTCH1, OCIAD2, PAK1, PAK2, PCNA, PDCD4, PDXP, PEBP1, PIK3CA, PLAU, PLG, PML, PRAP1, PRL, PTEN, PTGES3, PTGS2, RASSF1, REN, RRAS, RUFY3,
S100A7, SDC1, SFRP5, SMAD4, SMAD7, SRC, STAT1, STAT5A, STAT5B, TAGLN, TBPL1, TERC, TERF1, TERF2, TGFB1, TGFBR2, TIMP2, TMED10, TNF, TOP2A, TP53, TP53BP1, TPT1, TRPS1, TSC1,
VEGFA, VIM, YES1
